# Norum disease

Organism: Homo sapiens
Source: Enrichr library Rare Diseases GeneRIF Gene Lists
Set type: genes associated with a disease
Resource: https://www.ncbi.nlm.nih.gov/gene/about-generif

Genes (14):
- ABCA1 (ATP binding cassette subfamily A member 1)
- APOA1 (apolipoprotein A1)
- APOA5 (apolipoprotein A5)
- APOE (apolipoprotein E)
- APOM (apolipoprotein M)
- CETP (cholesteryl ester transfer protein)
- DLL1 (delta like canonical Notch ligand 1)
- LCAT (lecithin-cholesterol acyltransferase)
- LDHA (lactate dehydrogenase A)
- LDLR (low density lipoprotein receptor)
- LRAT (lecithin retinol acyltransferase)
- MYH3 (myosin heavy chain 3)
- PLTP (phospholipid transfer protein)
- SOAT2 (sterol O-acyltransferase 2)
